# LINC00619 (long independently transcribed non-coding RNA 619)

Organism: Homo sapiens
Source: LncTarD

Positively regulated targets (1):
- OPCML (opioid binding protein/cell adhesion molecule like): Gastric cancer, ceRNA(miR-224-5p), cancer progression(-);cell proliferation(-);cell invasion(-);cell migration(-);apoptosis process(+); PMID 32359894
